formation of anatomical boundary
Caenorhabditis elegans, Gene Ontology annotations

The process in which the limits of an anatomical structure are generated. An anatomical structure is any biological entity that occupies space and is distinguished from its surroundings. Anatomical structures can be macroscopic such as a carpel, or microscopic such as an acrosome.

Identifier: GO:0048859
Parent terms: is a anatomical structure formation involved in morphogenesis
Aspect: biological process
Evidence codes: IMP mutant phenotype

Genes annotated directly (1):
- ceh-16 (Homeobox protein engrailed-like ceh-16): involved in, IMP PMID:15659483
